Set: MP_AORTIC_ARCH_COARCTATION
Species: Mus musculus
Database: MSigDB 2026.2.Mm, Mammalian Phenotype Ontology
Description: a congenital focal constriction of the aortic arch
Exact source: MP:0010526

Members (5):
- Crim1 (cysteine rich transmembrane BMP regulator 1)
- Foxc2 (forkhead box C2)
- Chd7 (chromodomain helicase DNA binding protein 7)
- B9d2 (B9 protein domain 2)
- Foxc1 (forkhead box C1)
